Organism: Saccharomyces cerevisiae S288C
Source: Alliance of Genome Resources disease annotations
Evidence codes: IEA electronic annotation

Associated genes (1):
- YOL075C (uncharacterized protein): implicated via orthology, IEA based on Abcg5 (Rno); IEA based on ABCG8 (Hsa), Abcg8 (Mmu)

Disease: sitosterolemia
An intestinal disease with autosomal recessive inheritance characterized by unrestricted intestinal absorption of both cholesterol and plant-derived cholesterol-like molecules resulting in xanthomas, arthralgia, premature atherosclerosis, and hemolytic anemia with stomatocytosis and macrothrombocytopenia.
Identifier: DOID:0090019
Synonyms: phytosterolemia; plant sterol storage disease; pseudohomozygous familial hypercholesterolemia; STSL
Parent terms: is a autosomal recessive disease; is a intestinal disease; is a Hypercholesterolemia
Child terms with annotated genes: sitosterolemia 1 (1)
